Kinase: TTK (TTK protein kinase)
Organism: Homo sapiens
Source: KEA3, mentha library
Content: binding partners from mentha

Interacting proteins (75):
AURKB APP CDK2 MAPK6 POLR2A CEP120 RPGRIP1L CDC20 IBTK SLC2A12 RPS6KA1 TUBB ERI3 UBE4B ESR1 GEMIN5 TP53 DCTN1 CEP152 UTRN CNTROB POC1A NXF1 SNW1 FZR1
CHRM4 HSP90AA1 VCP SLC18A1 WDR5 LAMP2 NIN C5AR2 TOMM20 APLNR CDCA8 LRRK2 IL13RA2 PCM1 CEP63 PLPPR1 SHMT2 TTK HDLBP CEP44 ESPL1 CEP170 NINL KNL1 KIAA0753
NAA50 CEP89 CDH1 ODF2 PLK4 SSX2IP RPL7A SLC39A9 LPAR4 CDC16 GRPR RAD52 CDC27 CPAP CNTRL CEP128 NPY2R MAS1 CEP162 FAM174A KIF2A CEP135 TACC2 HERC5 NTRK1
